DPP8
Homo sapiens, Enrichr library BioPlex 2017

Set type: proteins that physically interact with the named protein or belong to its complex
Resource: http://bioplex.hms.harvard.edu/

Genes (11):
ARHGEF16, ATF2, CCL22, DOK3, EPS8L1, IDO2, IL17A, SNRPN, TSNAXIP1, UBXN4, WDR90
